# amino sugar biosynthetic process

Organism: Escherichia coli K-12
Source: Gene Ontology annotations
Aspect: biological process
Evidence codes: IEA electronic annotation

The chemical reactions and pathways resulting in the formation of any amino sugar, sugars containing an amino group in place of a hydroxyl group.

Genes annotated directly (1):
- glmS (L-glutamine--D-fructose-6-phosphate aminotransferase): involved in, IEA

Further genes annotated to more specific terms (7):
- arnA (fused UDP-4-amino-4-deoxy-L-arabinose formyltransferase/UDP-glucuronate dehydrogenase)
- frlB (fructoselysine 6-phosphate deglycase)
- glmM (phosphoglucosamine mutase)
- glmU (fused N-acetylglucosamine-1-phosphate uridyltransferase and glucosamine-1-phosphate acetyltransferase)
- murA (UDP-N-acetylglucosamine 1-carboxyvinyltransferase)
- nagB (glucosamine-6-phosphate deaminase)
- ydcK (putative acyltransferase YdcK)

Identifier: GO:0046349
Synonyms: amino sugar anabolism; amino sugar biosynthesis; amino sugar formation; amino sugar synthesis; aminosaccharide biosynthesis; aminosaccharide biosynthetic process
Parent terms: is a amino sugar metabolic process; is a carbohydrate derivative biosynthetic process
Child terms with annotated genes: UDP-N-acetylglucosamine biosynthetic process (6); UDP-N-acetylgalactosamine biosynthetic process (1); UDP-4-deoxy-4-formamido-beta-L-arabinopyranose biosynthetic process (1)
